# maturation of 5.8S rRNA (GO:0000460)

Organism: Saccharomyces cerevisiae
Source: YeastEnrichr library GO Biological Process 2018
Set type: genes annotated to a Gene Ontology biological process

Genes (19):
- CAF4 (Caf4p)
- DBP10 (ATP-dependent RNA helicase DBP10)
- DBP6 (putative ATP-dependent RNA helicase DBP6)
- LAS1 (rRNA-processing protein LAS1)
- MAK11 (Mak11p)
- MAK16 (ribosome biosynthesis protein MAK16)
- MAK5 (ATP-dependent RNA helicase)
- MTR4 (ATP-dependent RNA helicase MTR4)
- NSA2 (rRNA-processing protein NSA2)
- PRP43 (DEAH-box ATP-dependent RNA helicase PRP43)
- RAI1 (decapping nuclease)
- RMP1 (Rmp1p)
- RPF1 (rRNA-binding ribosome biosynthesis protein RPF1)
- RPF2 (rRNA-binding ribosome biosynthesis protein RPF2)
- RRP15 (rRNA-processing protein RRP15)
- SPB1 (27S pre-rRNA (guanosine2922-2'-O)-methyltransferase)
- TIF6 (translation initiation factor 6)
- URB1 (Urb1p)
- YTM1 (Ytm1p)
